Organism: Homo sapiens
Source: GenCC gene-disease validity submissions

Genes (1):
- SUCLG1 (succinate-CoA ligase GDP/ADP-forming subunit alpha): strong (autosomal recessive, Labcorp Genetics (formerly Invitae)) PMID:17668387 PMID:20693550; supportive (autosomal recessive, Orphanet) PMID:19526370 PMID:21639866; strong (autosomal recessive, PanelApp Australia) PMID:28358460 PMID:33230783; definitive (autosomal recessive, G2P)

Disease: mitochondrial DNA depletion syndrome 9
Identifier: MONDO:0009504
